# PLK3 (polo like kinase 3)

Organism: Homo sapiens
Source: KEA3, HIPPIE library
Content: binding partners from HIPPIE

Interacting proteins (20):
CDC25C, POU2F1, PTPRC, CIB1, BUB1B, SUMO1, VRK1, TRIP13, BCL2L1, SIAH2, CENPU, MAPK1, MAP2K1, SNCA, PRNP, CHEK2, TP53, HIF1A, AURKA, SNCB
